# monoatomic cation channel activity

Organism: Danio rerio
Source: Gene Ontology annotations
Aspect: molecular function
Evidence codes: IBA biological aspect of ancestor; IDA direct assay; IEA electronic annotation; IGI genetic interaction; IPI physical interaction; ISS sequence or structural similarity

Enables the energy-independent facilitated diffusion of a monoatomic cation through a transmembrane aqueous pore or channel.

Genes annotated directly (10):
- chrna1 (cholinergic receptor nicotinic alpha 1 subunit): enables, IDA PMID:15128655
- asic1c (acid-sensing (proton-gated) ion channel 1c): enables, IGI with asic1a PMID:14970195; IPI with asic4a PMID:17686779; IPI with asic4b PMID:17686779
- nalcn (sodium leak channel, non-selective): enables, IEA; IBA
- asic4b (acid sensing ion channel subunit family member 4b): enables, IPI with asic1c PMID:17686779; IEA
- pkd2 (polycystic kidney disease 2): enables, ISS
- trpc4b (transient receptor potential cation channel, subfamily C, member 4b): enables, IDA PMID:29717981
- asic4a (acid sensing ion channel subunit family member 4a): enables, IPI with asic1c PMID:17686779; IEA
- asic1a (acid sensing ion channel subunit 1a): enables, IGI with asic1c PMID:14970195
- pkd1a (polycystic kidney disease 1a): contributes to, IBA
- pkd1b (polycystic kidney disease 1b): contributes to, IBA

Genes annotated directly: enables, IEA (18):
asic1b, cacna1ia, cacna1ib, mcoln1a, mcoln1b, mcoln3a, mcoln3b, scn12aa, scn1lab, scn4aa, scn4ab, scn8aa, scn8ab, trpc3, trpc6a, trpc6b, trpc7a, trpc7b

Genes annotated directly: enables, IBA (5):
- calhm3 (calcium homeostasis modulator 3)
- calhm2.2 (calcium homeostasis modulator family member 2, tandem duplicate 2)
- calhm1b (calcium homeostasis modulator 1b)
- si:dkeyp-122a9.2 (si:dkeyp-122a9.2)
- calhm5.1 (calcium homeostasis modulator family member 5, tandem duplicate 1)

Further genes annotated to more specific terms (237):
snap25b, slc24a1, kcnj4, itpr2, grik1b, cacnb1, chrna9a, p2rx8, kcnj10a, chrna3, kcnj1a.1, kcnq2a, slc24a2b, kcnd2, cnga4, kcnj19a, kcnk3b, kcnb1, kcnq1.2, kcna7, cacna2d2b, tmem175, piezo1, kcnk4a, otop1,
orai2, kcnk1b, chrna11, kcnj2b, kcnj3b, kcnn1b, kcnv2b, kcnj12a, cnga1a, trpm4b.1, chrna10b, kcna1b, chrna8, hcnl1, trpm4a, tmco1, kcnk20, asic2, kcng4a, kcnh7a, kcna10a, kcnk10b, cacna1ea, kcnab2a, ryr2b,
kcnmb3, cacna1ha, tmem63c, chrne, kcnc3a, si:ch73-334d15.4, kcnj15, hcn1, tmbim1a, mcu, kcnv2a, chrnb4, tmbim4, kcnq1.1, cacng8a, kcna2a, cacng3b, grik2, cacna1fa, cacna1fb, ryr3, cacna1eb, cnga2b, kcnk4b, itpr1b,
kcnk6, cachd1, kcnk15, si:ch211-284o19.8, tmem63bb, ryr1a, hcn4l, si:ch211-264f5.8, trpm5, cacna1sa, kcnb2b, kcne4, cacna1da, kcnj19b, kcna4, tmem38a, kcnk7, kcnj3a, hcn3, cacna1hb, kcnj5, cnga3a, p2rx3b, kcnh4b, trpv6,
kcnj12b, trpm1a, abcc9, tmem63ba, atp5f1c, cngb1a, kcnq5a, kcnc3b, ryr2a, trpc5b, kcnj14, kcnn2, kcnab2b, kcnh2b, kcnk2b, cacng2b, cacna1ab, kcnd3, s100p, kcnab1b, tmbim6, sting1, kcnq3, kcna1a, kcnn3,
kcna10b, orai1b, kcnj1a.4, hcn2b, kcnd1, cacna1aa, kcnab1a, kcnh8, kcnb2a, chrng, chrnb2, kcnv1, kcnk9, chrnb5b, kcnk3a, cacng4b, si:dkey-43k4.5, cacnb2b, hvcn1, kcnn1a, cacna1c, kcnh7b, pkd1l3, kcnc1b, grinab,
atp5mf, kcnj1a.2, tmc2b, kcna5, kcnj1a.3, kcnk12l, trpc5a, cacna1g, itpr3, cngb3.1, cacnb3b, kcnh1b, si:rp71-39b20.4, cacng1b, kcnf1b, atp5f1e, slc24a3, grik4, p2rx3a, cacna1ba, kcnq4, ano6, kcna2b, slc24a4a, cnga3b,
kcna3a, cacng6b, kcnq5b, cnga1b, grik5, tmc2a, tpcn1, kcnj6, kcnq2b, kcnj10b, tmc1, grik1a, kcnk12, trpc2a, ryr1b, si:dkey-21c1.4, faim2b, snap25a, slc24a4b, kcnma1a, kcnh2a, kcnk5a, kcnh3, kcnj1a.6, hcn4,
trpv4, grik3, cacng8b, zgc:110410, chrna2b, kcnj9, trpm2, cacng7a, ano10a, chrna4a, trpc4a, chrna9b, cngk, cacna2d3a, p2rx5, kcnh5b, cacna1bb, cacnb3a, kcng2, chrnb5a, chrnb1l, kcnn4, kcna3b, itpr1a, kcnj16a,
kcnj20, kcnh1a, cacna1db, cacnb2a, cngb3.2, otop2, cacng5a, kcng3, kcng4b, pkd2l1, chrna10a, p2rx4a

Identifier: GO:0005261
Synonyms: cation diffusion facilitator activity
Parent terms: is a monoatomic ion channel activity; is a monoatomic cation transmembrane transporter activity
Child terms with annotated genes: calcium channel activity (84); potassium channel activity (119); sodium channel activity (23); proton channel activity (10); voltage-gated monoatomic cation channel activity (133); ligand-gated monoatomic cation channel activity (99); mechanosensitive monoatomic cation channel activity (1); osmolarity-sensing monoatomic cation channel activity (1)
